Organism: Homo sapiens
Source: Probes & Drugs

Targets (4):
- SLC6A1 (solute carrier family 6 member 1): biochemical pActivity 4.96
- SLC6A11 (solute carrier family 6 member 11): biochemical pActivity 4.96
- SLC6A12 (solute carrier family 6 member 12): biochemical pActivity 4.96
- SLC6A13 (solute carrier family 6 member 13): biochemical pActivity 4.96

Compound: PD182218
